HOXA7 (homeobox A7)
Homo sapiens, ChEA3, Enrichr query co-occurrence library

Content: the 300 genes that most often appear with the factor in gene lists submitted for enrichment analysis

Co-occurring genes (298):
HOXA5 HOXA9 HOXA10 HOXA3 HOXA4 HOXA2 HOXA6 FOS HOXC6 EGR1 HOXB7 MEIS1 HOXD8 OSER1 DDR2 HOXB6 TINAGL1 HOXA1 KLF4 HOXA11 PXDN HOXB5 HOXC10 MEIS2 HOXB3
BHLHE40 CXCL10 AURKB CYP1B1 GATA3 DLEC1 ATF3 FOXC1 EGR2 HOXC8 CCN1 DUSP12 HOXC4 EBF1 NCOA3 CXCL12 NR2F2 HOXB4 PTP4A3 CCND2 GATA6 ADM HOXB2 SIX1 DUSP6
COL1A1 HOXB9 SOX4 MSX1 HHAT LEF1 TGFBR3 ALDH1A3 IGFBP5 HOXC9 CCL2 TIMP3 RUNX1 PPARG LRIG1 HOXD10 NR2F1 HOXB8 SOX9 HOOK2 MLF2 SGK1 FN1 CDKN2A TNS1
NFIB PLPPR3 RGS2 HOXA13 AKAP12 BMP4 ITM2C ID3 ADAMTS1 FOSB TXNIP JUN HOXD9 ID1 GPX3 FLNC ZBTB16 VSIG2 CELSR1 GATD3 FGFR2 MEST SPRY2 MAFB CDKN1C
WNT5A MECOM HOOK1 ID2 HHEX LOXL2 PITX2 CCN2 HOXC5 SOCS2 FANCA SLIT2 TBX3 PITX1 POLR2D HMGA2 HLX FOSL2 GATA2 FGFR1 BMP2 EN1 COL5A1 SFRP1 IGFBP4
KIT CAVIN1 PDGFRA SOCS3 EFNA2 G0S2 PCDHB16 CXCR4 ALDH1A2 MMP9 EGR3 GDF15 NPRL3 CAVIN2 CEBPA FOXD1 PTGS2 LPAR1 CAV1 ANXA1 TNC FST EBF3 TGFBI TGFB2
EMP1 SMIM29 CPA4 IRX3 HOXD3 EDN1 EPAS1 THBS1 RSPO3 ANXA3 FLRT2 ZFP36L1 IER3 CDH2 MRTFA TWIST1 SKAP2 SERPINB8 PLPP3 SELENOP CNTN1 ERRFI1 SPARC RUNX2 ETS1
BCL6 LIFR CEBPB IGF1 MYC COL3A1 CXXC1 MAF CSTB IGFBP6 CDKN1A SULF1 FMO4 PRDM1 LHX2 IGF2 NR4A2 CCND1 EFNB2 LGALSL VLDLR CDKN2C ZFHX3 DDIT4 IGFBP3
SNAI2 PBX1 IRF1 PTGER4 APCDD1 PRRX1 NFIA NFIX FLI1 ARL4C PKN1 VCAN SERPINF1 AHNAK CXCL2 POLR1G KLF5 DPYSL2 TNFAIP3 HSPA2 NFATC1 SGK3 DPP4 SPRY1 FOXC2
RORA EGFR TBX2 MYLK LMO2 IRF8 NRN1 GSN SHOX2 LPL FSTL1 FBN1 COL12A1 FOXA1 PLAU EDNRB COL2A1 PMEPA1 FLRT3 CHST11 PDPK1 FOSL1 RUNX1T1 NFIL3 DPYSL3
H19 CRYAB OSR2 ACTG2 MEF2C NEURL1 WT1 HOXD11 PRNP FZD9 NDRG2 LAMC2 ZEB2 POSTN SYNM FADS1 ENPP2 CTDSP2 SEMA6D GJA1 PGF GHR ALDH1A1 INHBA TFAP2A
MME HOXD4 HSPB1 GADD45B PRDM16 C3 ADRB2 MFAP2 FSCN1 COL4A1 FOXF2 SMAD7 EEF1A2 THBD TBX15 MMP2 PDGFRB NEXN RHOB PDZRN3 MSX2 GPRC5A PCDH7
